Synechococcus sp. CC9605: curated Gene Ontology annotations
Source: UniProt-GOA
Evidence codes: ISS sequence or structural similarity

protein homodimerization activity (molecular function, GO:0042803)
- hemF (Oxygen-dependent coproporphyrinogen-III oxidase): enables, ISS
